# positive regulation of endopeptidase activity (GO:0010950)

Organism: Homo sapiens
Source: miEAA, GO Annotations indirect mature

microRNAs (232):
hsa-let-7b-5p, hsa-miR-1-3p, hsa-miR-106b-3p, hsa-miR-10a-5p, hsa-miR-1206, hsa-miR-124-3p, hsa-miR-1249-5p, hsa-miR-1273h-5p, hsa-miR-1275, hsa-miR-1276, hsa-miR-1321, hsa-miR-1322, hsa-miR-133a-3p, hsa-miR-1343-3p, hsa-miR-139-5p, hsa-miR-142-5p, hsa-miR-145-5p, hsa-miR-155-5p, hsa-miR-15a-5p, hsa-miR-15b-5p, hsa-miR-16-1-3p, hsa-miR-16-5p, hsa-miR-185-5p, hsa-miR-186-3p, hsa-miR-186-5p,
hsa-miR-195-5p, hsa-miR-21-5p, hsa-miR-2117, hsa-miR-214-5p, hsa-miR-218-5p, hsa-miR-2355-5p, hsa-miR-24-3p, hsa-miR-2467-3p, hsa-miR-26b-3p, hsa-miR-26b-5p, hsa-miR-302a-3p, hsa-miR-302b-3p, hsa-miR-302c-3p, hsa-miR-302d-3p, hsa-miR-302e, hsa-miR-30b-3p, hsa-miR-30c-1-3p, hsa-miR-30c-2-3p, hsa-miR-3117-5p, hsa-miR-3123, hsa-miR-3158-5p, hsa-miR-3173-3p, hsa-miR-3175, hsa-miR-3192-5p, hsa-miR-32-5p,
hsa-miR-3202, hsa-miR-324-5p, hsa-miR-331-3p, hsa-miR-339-5p, hsa-miR-34c-3p, hsa-miR-3620-3p, hsa-miR-3652, hsa-miR-3662, hsa-miR-3678-3p, hsa-miR-3689a-3p, hsa-miR-3689b-3p, hsa-miR-3689c, hsa-miR-3689d, hsa-miR-372-3p, hsa-miR-373-3p, hsa-miR-375-3p, hsa-miR-421, hsa-miR-424-5p, hsa-miR-425-3p, hsa-miR-4271, hsa-miR-4273, hsa-miR-4292, hsa-miR-4306, hsa-miR-4311, hsa-miR-4428,
hsa-miR-4430, hsa-miR-4446-3p, hsa-miR-4447, hsa-miR-4450, hsa-miR-4472, hsa-miR-4477b, hsa-miR-4492, hsa-miR-4498, hsa-miR-4510, hsa-miR-4517, hsa-miR-4525, hsa-miR-4533, hsa-miR-455-5p, hsa-miR-4644, hsa-miR-4651, hsa-miR-4665-5p, hsa-miR-4684-5p, hsa-miR-4716-3p, hsa-miR-4723-5p, hsa-miR-4725-3p, hsa-miR-4726-3p, hsa-miR-4739, hsa-miR-4747-5p, hsa-miR-4756-5p, hsa-miR-4779,
hsa-miR-484, hsa-miR-491-5p, hsa-miR-497-5p, hsa-miR-5001-5p, hsa-miR-5010-5p, hsa-miR-503-3p, hsa-miR-504-5p, hsa-miR-515-5p, hsa-miR-5196-5p, hsa-miR-519a-3p, hsa-miR-519b-3p, hsa-miR-519c-3p, hsa-miR-519e-5p, hsa-miR-520a-3p, hsa-miR-520b-3p, hsa-miR-520c-3p, hsa-miR-520d-3p, hsa-miR-520e-3p, hsa-miR-539-5p, hsa-miR-541-3p, hsa-miR-548a-5p, hsa-miR-548ab, hsa-miR-548ad-5p, hsa-miR-548ae-5p, hsa-miR-548ak,
hsa-miR-548am-5p, hsa-miR-548ap-5p, hsa-miR-548aq-5p, hsa-miR-548ar-5p, hsa-miR-548as-5p, hsa-miR-548au-3p, hsa-miR-548au-5p, hsa-miR-548av-5p, hsa-miR-548ay-5p, hsa-miR-548b-5p, hsa-miR-548bb-5p, hsa-miR-548c-3p, hsa-miR-548c-5p, hsa-miR-548d-5p, hsa-miR-548h-5p, hsa-miR-548i, hsa-miR-548j-5p, hsa-miR-548k, hsa-miR-548l, hsa-miR-548o-5p, hsa-miR-548w, hsa-miR-548y, hsa-miR-556-5p, hsa-miR-559, hsa-miR-5590-3p,
hsa-miR-5692a, hsa-miR-5698, hsa-miR-570-3p, hsa-miR-580-5p, hsa-miR-583, hsa-miR-608, hsa-miR-6081, hsa-miR-6127, hsa-miR-6129, hsa-miR-6130, hsa-miR-6132, hsa-miR-6133, hsa-miR-625-5p, hsa-miR-627-5p, hsa-miR-6510-5p, hsa-miR-654-5p, hsa-miR-6728-3p, hsa-miR-6731-5p, hsa-miR-6734-5p, hsa-miR-6742-3p, hsa-miR-6748-3p, hsa-miR-6750-3p, hsa-miR-6751-5p, hsa-miR-6752-5p, hsa-miR-6756-5p,
hsa-miR-6758-5p, hsa-miR-6760-5p, hsa-miR-6766-5p, hsa-miR-6768-5p, hsa-miR-6769a-5p, hsa-miR-6769b-5p, hsa-miR-6779-5p, hsa-miR-6780a-5p, hsa-miR-6780b-5p, hsa-miR-6783-3p, hsa-miR-6783-5p, hsa-miR-6784-3p, hsa-miR-6788-5p, hsa-miR-6791-5p, hsa-miR-6792-5p, hsa-miR-6794-5p, hsa-miR-6797-5p, hsa-miR-6799-5p, hsa-miR-6803-5p, hsa-miR-6807-5p, hsa-miR-6825-5p, hsa-miR-6835-5p, hsa-miR-6836-5p, hsa-miR-6838-5p, hsa-miR-6842-5p,
hsa-miR-6851-5p, hsa-miR-6852-5p, hsa-miR-6856-5p, hsa-miR-6857-5p, hsa-miR-6861-5p, hsa-miR-6862-3p, hsa-miR-6865-3p, hsa-miR-6870-5p, hsa-miR-6878-5p, hsa-miR-6891-5p, hsa-miR-7-5p, hsa-miR-7106-5p, hsa-miR-7110-5p, hsa-miR-7111-5p, hsa-miR-7156-5p, hsa-miR-7515, hsa-miR-759, hsa-miR-762, hsa-miR-765, hsa-miR-769-5p, hsa-miR-7854-3p, hsa-miR-7856-5p, hsa-miR-8054, hsa-miR-8085, hsa-miR-887-5p,
hsa-miR-922, hsa-miR-924, hsa-miR-92a-2-5p, hsa-miR-92a-3p, hsa-miR-92b-3p, hsa-miR-93-3p, hsa-miR-939-3p
